Organism: Homo sapiens
Source: Enrichr library BioPlex 2017
Set type: proteins that physically interact with the named protein or belong to its complex
Resource: http://bioplex.hms.harvard.edu/

Genes (15):
- ARHGEF6 (Rac/Cdc42 guanine nucleotide exchange factor 6)
- CAMK4 (calcium/calmodulin dependent protein kinase IV)
- EXOC1 (exocyst complex component 1)
- FBXO28 (F-box protein 28)
- GIT1 (GIT ArfGAP 1)
- GIT2 (GIT ArfGAP 2)
- ICAM1 (intercellular adhesion molecule 1)
- INAVA (innate immunity activator)
- KLHL2 (kelch like family member 2)
- LPXN (leupaxin)
- NCK2 (NCK adaptor protein 2)
- NCKIPSD (NCK interacting protein with SH3 domain)
- PAK1 (p21 (RAC1) activated kinase 1)
- POTEB (POTE ankyrin domain family member B)
- SYNC (syncoilin, intermediate filament protein)

Gene set: ARHGEF7
